Organism: Homo sapiens
Source: Enrichr library Rummagene signatures
Set type: gene sets mined from supplementary tables of open-access papers
Resource: https://rummagene.com/

Labelled up (64):
ADM2 ASNS BIRC3 CCL18 CCL2 CCL20 CCL3 CCL3L1 CCL3L3 CCL4 CCL4L1 CCL4L2 CD83 CEBPD CHAC1 CSF1 CSF2 CXCL1 CXCL2 CXCL3 CXCL5 CXCL6 CYP1A1 CYP1B1 FFAR2
FGB GCNT3 ICAM1 IL17RB IL1A IL1B IL23A IL6 IL7 IL7R IRAK2 KYNU LAMP3 LIF MMP1 MTHFD2 NAMPT NCCRP1 NFAM1 NFKB2 NFKBIA PLA2G4C PTAFR PTGS2 RELB
SELE SLAMF7 SLC30A2 SLC6A14 SLC7A11 SNPH SOCS1 SOD2 TAMALIN TNFAIP2 TNFAIP3 TNFRSF9 TNFSF15 ZC3H12A

Gene list: PMC6857727-Table 5.xlsx-BD Shared UP-Upregulated Genes Shared By BD At Both 6 And 24H
Study: PMC6857727
